# negative regulation of blood circulation

Organism: Bos taurus
Source: Gene Ontology annotations
Aspect: biological process
Evidence codes: IEA electronic annotation

Any process that stops, prevents or reduces the frequency, rate or extent of blood circulation.

Genes annotated directly (1):
- AGER (advanced glycosylation end-product specific receptor): involved in, IEA

Further genes annotated to more specific terms (5):
- ZC3H12A (zinc finger CCCH-type containing 12A)
- FKBP1B (FKBP prolyl isomerase 1B)
- PLN (phospholamban)
- GRK2 (G protein-coupled receptor kinase 2)
- SPX (spexin hormone)

Identifier: GO:1903523
Synonyms: down regulation of blood circulation; down-regulation of blood circulation; downregulation of blood circulation
Parent terms: is a negative regulation of multicellular organismal process; is a regulation of blood circulation
Regulates: negatively regulates blood circulation
Child terms with annotated genes: negative regulation of heart contraction (5)
